Organism: Mus musculus
Source: DIANA-TarBase v9

Targets supported by HITS-CLIP (2):
Chmp5, Macf1

microRNA: mmu-miR-7678-3p
